HP_ABNORMAL_NUMBER_OF_INCISORS
Homo sapiens, MSigDB 2026.2.Hs, Human Phenotype Ontology

Abnormal number of incisors. The presence of an altered number of the incisor teeth. [https://orcid.org/0000-0002-9338-3017]

Exact source: HP:0011064

Members (67):
ZIC2, TAF11, NODAL, ARHGAP29, TGIF1, LRP6, SHH, MID1, CRIPTO, CNOT1, BMP4, TP63, TSHZ3, ANKRD11, B3GLCT, RIPK4, COBLL1, PAX9, CTNNB1, FOXH1, ARHGEF38, TBC1D32, FGF8, STAG2, IRF6,
CDH1, PLCH1, DLL1, DLX4, MSX1, GAS1, ZRSR2, SUMO1, DLG1, PDGFRA, PTCH1, CDON, EVC2, EDA, NAV3, ADAMTS15, EDARADD, SMC1A, NAA10, BCOR, NHS, GREM2, CDH11, STIL, TGFA,
EVC, SUFU, NECTIN1, EIF4A3, RIC1, FGFR1, GLI2, DLX3, BLM, WNT10A, DISP1, CDC42BPB, ERCC3, NEK1, SMAD2, WNT10B, SIX3
